Compound: caffeic acid
Species: Homo sapiens
Database: DSigDB
Evidence: ChEMBL activity

Targets (4):
- EHMT2 (euchromatic histone lysine methyltransferase 2): Potency 3162.3 nM; Potency 11220.2 nM; Potency 10621.3 nM
- GAA (alpha glucosidase): Potency 7943.3 nM
- HSD17B10 (hydroxysteroid 17-beta dehydrogenase 10): Potency 1995.3 nM
- KDM4E (lysine demethylase 4E): Potency 15848.9 nM; Potency 562.3 nM
